Organism: Homo sapiens
Source: Enrichr library PheWeb 2019
Set type: genes mapped to variants associated with a trait
Resource: http://pheweb.sph.umich.edu/

Genes (19):
- CAMKMT (calmodulin-lysine N-methyltransferase)
- CCDC70 (coiled-coil domain containing 70)
- CYP2C19 (cytochrome P450 family 2 subfamily C member 19)
- CYP2C9 (cytochrome P450 family 2 subfamily C member 9)
- FSTL5 (follistatin like 5)
- GALNT18 (polypeptide N-acetylgalactosaminyltransferase 18)
- HEMK2 (HemK methyltransferase 2, ETF1 glutamine and histone H4 lysine)
- JAKMIP2 (janus kinase and microtubule interacting protein 2)
- KLF12 (KLF transcription factor 12)
- KLHL25 (kelch like family member 25)
- OTUD3 (OTU deubiquitinase 3)
- PLA2G2A (phospholipase A2 group IIA)
- PLA2G2E (phospholipase A2 group IIE)
- SIX3 (SIX homeobox 3)
- SNX16 (sorting nexin 16)
- STON2 (stonin 2)
- TLE4 (TLE family member 4, transcriptional corepressor)
- TMEM266 (transmembrane protein 266)
- TRIO (trio Rho guanine nucleotide exchange factor)

Gene list: Acute bronchospasm
